NCIH292
Homo sapiens, Harmonizome dataset CCLE Cell Line Gene Expression Profiles

Mucoepidermoid human lung carcinoma cell line; established from a black female 32 years old; Morphology: epithelial. (BRENDA Tissue and Enzyme Source Ontology, BTO_0002418)

Set type: cell line
Association: gene-cell line associations by differential expression of gene across cell lines
Measurement: gene expression by microarray

High expression (222):
PTGS2, SNX19, UBE2DNL, SEMA3F, SIK1, IRF6, OSBP2, COL4A6, IRX4, ATP2C2, BCL9L, UPK2, OSBPL3, SERINC2, SEMA3B, LOC100507221, PCNX3, KRT81, RIC3, GKN2, TNS4, MAPK8IP3, ADIPOR1, SLC7A5, FBXL18,
RIMKLB, CMIP, GJB3, KRT17, HRAS, SRPX2, PDCD6, GPR137, CDC50B, MPZL2, IGFL1, ADAMTSL4, NALCN, PAX5, SCAMP4, RPS6KA4, SH2D3A, ADAM8, TMEM9B, EIF4G2, EPN1, GABARAPL3, DOCK5, ZDHHC24, GOLGA4,
ANO8, TOR1AIP1, LILRA3, ZDHHC5, TMX2, CLCF1, CTNNB1, TLCD3A, PTGES, C4orf36, OTUB1, SLC3A2, SLC37A2, OLR1, NAP1L4, TMED7, C1orf74, SKIL, LRP11, ALS2CL, EI24, KLC2, CLTRN, LINC02078, COL7A1,
TGFA, IER5, STEAP4, CALR, HSD17B12, SMIM11, HIPK3, SPAG1, CYP11B2, MGC27382, ARTN, VAV2, GALP, PPARD, BCL2L1, NID2, ZDHHC7, MINK1, LINC00226, RIC8A, HSF2BP, CMTM6, IL1A, VPS9D1, DOLK,
KRTAP2-1, CRCT1, ACTB, ARHGEF17, KCNJ12, PRR32, ARFGEF1, MPRIP, APLP2, MEAK7, RIN1, HSPA4L, HPS6, PTP4A1, CST6, DMBT1, H2AX, C1orf116, UPK3B, LOC100506489, EPS8L2, NECTIN4, IGSF11-AS1, RBMS2, NCOR2,
FAT1, YWHAE, PLS3, TRIM17, ODR4, B4GALT1, PNPLA2, RASSF10, F3, MINDY2, URGCP, GPRC5A, C11orf24, IRX2, BRSK1, COL4A5, SLC38A2, ZBTB45, INSL4, RHOD, OR10H1, ACTA1, CNN2, GPR45, KCND3,
PCDH1, ZMPSTE24, SOX7, ANGPTL3, CDH3, GSK3B, AVPI1, DRAM1, BMPER, EFEMP1, DMP1, YIPF1, TIGAR, RNASE7, JUNB, ZDHHC11, KCNK17, IL17C, CLIP1, TMEM184C, ACP2, PHLDA3, MUC4, TMC7, PGAP2,
LENG8, B4GALT4, KIR3DL2, ST14, UBA6, TMED2, CYSRT1, TOR1A, IL36A, COX6B2, PTCRA, TNFRSF10C, H1-8, IL24, CLDN7, MIEF2, COXFA4L3, PROM2, KLC3, ZNF524, PRM3, CRACDL, ANLN, PLIN4, IL11,
GJB5, ANKLE2, SYT16, TOB1, TGM2, DUOXA1, RELT, GOLPH3, MBOAT7, GARIN2, DUSP7, TM9SF4, TRAM1, FLII, DMBX1, LOC283335, CDK16, SLC46A1, RXFP2, PPBP, VRTN, CFAP47

Low expression (687):
SPEN, SSR4P1, GNB3, PI4KA, RIPPLY1, CPA2, C2CD4A, KIF12, SPEN-AS1, TNN, SLC66A1LP, HAR1A, GRIN2A, TMEM119, MYO15B, MAGEL2, THAP3, CD27, MTOR, TAB1, SYN2, RUNDC3A, MTMR3, KCNE4, DNAJB7,
SYT15, SPATS1, RBX1, SAMSN1, RPS19BP1, TNRC6B, PDE8B, LOC100505985, C12orf42, CHRNB3, PRR14L, UBAP1L, TRPC3, FPR1, GZF1, LOC100506504, OR51M1, KCNIP1, PICSAR, DNAJC8, RALYL, GPA33, OR2S2, LINC00261, NIBAN3,
PHF13, NKX3-2, CHODL, NLRP8, CD1C, OR6A2, HS3ST5, IGHV1-69, AQP5, AXDND1, PIRT, IGHD, TTTY12, SLC4A5, CHRM4, FBLN7, MYO1F, C11orf71, IPCEF1, ABCC8, VPS16, PREX1, TNF, GUCD1, LPIN1,
MGC2889, HIRA, MC4R, SH3BP5L, LOC100505932, PSMD4, TPT1-AS1, LALBA, STAB1, GPRC5D, ACO2, PRG3, DUSP2, SNX32, MZT2A, CCR9, ARIH2OS, PRKG1, IL22RA2, C22orf39, PPP1R14D, KRT84, UBOX5, APOM, PLA2G4C,
MED12L, FBXO42, NUDT10, IKZF3, UQCR10, ZACN, BCL2L13, LOC148709, SMIM26, PRSS36, ZNF70, OR51B2, REG1B, CLDN17, SLC28A2, IDH3B, ADAM18, ADSL, BSN-DT, LINC00901, WFDC11, CDPF1, FANCD2OS, SLC2A5, SMTNL2,
CALCRL, PCA3, C4BPA, CCNP, GDNF, RBBP9, SNX29, KLK13, TEX19, RXRG, ITPA, CXCR1, CNTN5, FAM151A, PRDM2, TTR, HBBP1, TMEM132D, LOC157273, CALCR, LZIC, ZBTB12, IQCH, AKR7A2, MRGPRX2,
GPR61, EFR3B, LRRC47, MOGAT1, PRNT, CACNA1H, MAGEB3, LOC100507201, LOC285627, TCF21, CCDC83, MTIF3, CD300LB, TMEM230, PRM1, ARHGAP20, LOC100506895, TSHR, RTCB, BBS4, ADGRG3, GPRIN1, C22orf42, NHERF4, HERPUD1,
TPRXL, NSMCE2, GIMAP6, NDUFA6, CAMTA1, OR51B5, ELAVL2, UBE2J2, KIF17, LOC286114, CX3CL1, FREM1, POLR3GL, TRPM8, LINC00588, C19orf73, CSRNP3, LOC100505685, FASTKD5, KRTAP11-1, SNRPB2, TAS2R7, RPGRIP1, GIMAP8, KRTAP10-11,
INTS11, SLC45A2, GREM2, LOC286437, TBCCD1, SLC4A8, TRH, ZBTB7C, FREM3, NXT1, ZNF843, FAM20A, SMDT1, LOC100507654, TRDC, GRM2, LOC148413, CD96, MIEF1, CDKN2B-AS1, STX12, ADCYAP1, CRYM, DCST1, SYF2,
KRT79, ESR2, OR2F1, OR5V1, SPATA9, FOXF1, ZNF280B, TAF7L, SCN2A, DPH3P1, EPS8L3, DLK1, PANK2, GPR82, PRPH2, FLJ45513, TENT5D, CTSW, TEX22, USP48, LINC00574, SCGB2B2, RHBDL3, CIMAP1C, HMGCL,
CCDC30, CXCL12, PITHD1, GSTZ1, ETFBKMT, PACSIN2, ASB15, CACNB2, SLIRP-OT1, PDZRN4, TDRD5, RPL13P5, IGLV7-43, MMEL1, YTHDF2, LINC01618, GGA1, GUCA1A, SCIN, C2orf81, PRR30, DEPDC5, TBCE, LOC100652972, LOC100506691,
PCBP3, ADGRF2P, GRP, PSAPL1, OTX2-AS1, TREML4, RNF183, FAXDC2, LOC100506675, ANGPTL2, LOC100506870, MYADM, THOC5, KLK15, CYP27C1, H1-6, SYNGR4, GALNT15, LY6S-AS1, C10orf62, NOL4, ARHGAP36, DUSP28, SLC25A17, TMEM37,
EGR3, NDUFS2, LRRC43, LOC731424, KLHL4, PROKR2, PLIN5, PMM1, TSSK3, ADARB2-AS1, ISY1, L3MBTL2, DNASE1, HSCB, SMAD5-AS1, PLA2G2D, SLC39A4, U2AF1, FLYWCH1, DKFZp451B082, SAMD14, PABPC4L, ATXN3L, MAP4K1, TRAV21,
OR2L1P, NDNF, TMEM108, DNAI4, TAF12, RACGAP1P1, DEFA6, FCGBP, OR2C1, YY1AP1, TBC1D20, DLEC1, HRH4, PRDM7, AACSP1, FLJ31104, S1PR3, DIPK1C, ZSCAN2, LINC00174, ESX1, TBC1D16, CCNB3, DDIT4L, POU4F1,
STON1, SLC26A9, CNR2, MFSD6L, PNRC2, TUBB1, AKR7A3, PRR35, CD38, CHST1, RETNLB, RAB24, ENDOU, TTLL11, SLC12A1, GDAP1L1, TPSAB1, C9orf57, RFX6, IFT27, LINC00299, FCAR, KIAA0586, TMEM220, NMNAT1,
MIX23, SAG, NRG2, COL18A1-AS1, CYP2B6, GPANK1, EXOC3L1, UNC45B, SAMM50, ITM2A, ARRB1, CTNNBIP1, ADGRE1, CDH19, TAFA1, FGF22, ZP2, NDUFAF5, ZNF835, CILP, KCNJ14, PDE3A, PFDN5, CDH20, FMC1,
ASXL3, RIMKLA, MICAL3, CEP85, PRPH, MMRN1, RHAG, RENBP, FOXD2, NOX3, SHLD1, NDST3, RPL10L, SLC39A5, CEP68, MGC15885, SNX12, CCDC81, CLDN18, CRLS1, RFPL3, TGFB3, EIF3L, CLEC4GP1, GH1,
KRT24, ARHGAP15, PXDNL, HMGXB4, GBA3, GDF9, POLR3C, OTP, CEP104, CLCN6, SPSB4, SLC25A18, DNMT3A, TBX19, MKKS, NKAIN3, GUCY2F, OR1J2, INHBE, CELA3A, TCF20, PROX1, MRGPRX4, H2BC1, TMEM151B,
FMR1NB, HSD17B3, LOC100129098, PZP, HLA-DRA, XKRX, COMMD6, MRPS26, PRR34, GRIN2C, URB1-DT, HLA-DRB1, SEMA3D, ZNF667, TRPC2, PCDHAC1, WFDC3, MRPL20, ADGRG4, LINC02907, PAXBP1-AS1, CDH24, SLFNL1, LOC554206, CYP1A2,
SCUBE2, GJA10, NCAM1, RSPO2, CDC42, MAB21L2, CADM2, DIO2, FBXL21P, RBM18, EDNRB, NSFL1C, BCL9, SLC35D4, NPR3, PNOC, VPS13D, CYB5R5, ATP5IF1, PLEKHG4, SPIC, NSF, HBB, LOC149373, CBLL2,
LYNX1, GPSM1, TBC1D17, RFTN2, ALKBH7, EIF4ENIF1, CNDP1, COL6A3, PAIP2, RPPH1, LOC340357, TNFRSF13C, RIOK3, LBP, GMEB1, RLN3, TIE1, AGTPBP1, ZC3H7B, PRND, HGF, LOC283693, CAPZB, SYNGR1, BCL11B,
BNC2, B3GALT5-AS1, HRCT1, FLJ38379, LOC100505498, CCDC62, SVOP, SCYL3, BCL6B, CRB2, MTUS2, LINC01599, AK7, MIIP, STOML3, KLRG1, RSPO4, LEF1, PPARGC1B, ODF1, KLHL11, GRID1, BCAR4, LOC145783, CIDEC,
PTGIS, PEX26, YPEL1, MS4A7, LINC00051, KCNQ3, LOC284561, MOBP, IL21R, ATP5PO, ERMN, GRIK1-AS1, TTLL1, KDM5D, ZNF184, ZNF2, POU6F2, LGALS14, ADRA1B, CD300LG, CELA3B, PCDH9, SSUH2, GABRB2, CEP131,
CLXN, LOC100131496, ATP1A1-AS1, TOP3B, VXN, CIMIP2C, DSC1, NPHP4, DUSP18, LEKR1, CATSPERE, LOC100652911, ARPP21, CCDC170, BRWD1-AS1, NFIL3, BATF3, FAM53C, LGSN, ESF1, ASB16, MRGPRX3, LRRC52, MED18, PET100,
VSIG4, EPHA5, SLC12A3, DGCR2, KBTBD12, LINC00189, MAMSTR, UNK, PADI2, PROSER3, NIPSNAP1, PHF5A, C9orf43, GFRA3, OR10A4, NPFF, SPATA31D1, SLC6A15, RNF217-AS1, STAC2, LINC00525, PRMT8, INSIG1, RBMXL2, N4BP2L2-IT2,
CLCA1, BTBD9, SPINK13, ANKRD45, PCGEM1, C1orf174, LRRTM1, SPON1, PON1, SPOP, PTPRC, PTPRO, KAT14, CBX7, LOC100507250, NOVA2, RIMS3, OLFM2, UNC5A, CYP1B1-AS1, SNX20, NKX2-2, ZBTB48, NOBOX, ESS2,
NTRK2, CRYAA, GUCA1B, SLC39A12, OR7A17, PCAT4, OLFM1, SLC22A14, MYL3, ANO7, ENO1, LOC284865, HPGDS, SLC25A33, AURKC, MIR9-1HG, TREX2, C1orf54, ZAN, PEX2, ZSCAN10, ADAM22, LAMTOR4, DDT, SLC10A2,
NECAB2, NPHP3-AS1, IFT122, OR8B8, GAREM2, FAM90A1, LOC257396, SPON2, DRC1, OR2F2, GREB1, NAA20
